# extraocular skeletal muscle development

Organism: Macaca mulatta
Source: Gene Ontology annotations
Aspect: biological process
Evidence codes: IEA electronic annotation

The process whose specific outcome is the progression of the extraocular skeletal muscle over time, from its formation to the mature structure. The extraocular muscle is derived from cranial mesoderm and controls eye movements. The muscle begins its development with the differentiation of the muscle cells and ends with the mature muscle. An example of this process is found in Mus musculus.

Genes annotated directly (1):
- FOXL2 (forkhead box L2): involved in, IEA

Identifier: GO:0002074
Parent terms: is a skeletal muscle tissue development; is a skeletal muscle organ development; part of camera-type eye development
